Organism: Mus musculus
Source: RegNetwork

Targets (284):
Abcc1, Abcd2, Acacb, Acta1, Adar, Ahr, Ahrr, Akr1b7, Alpl, Aprt, Atp2a2, Atp2a3, Bach1, Bahd1, Bak1, Bax, Bcl3, Bdkrb1, Bhlhe41, Birc5, Brca1, Bsg, Casp9, Cbx2, Ccl17,
Ccl2, Ccna2, Ccnd1, Ccnd2, Ccnd3, Cd14, Cd24a, Cd34, Cd5, Cd79b, Cdc25a, Cdh1, Cdh5, Cdk1, Cdkn1a, Cdkn2a, Cdkn2b, Chga, Chgb, Cited1, Ckmt1, Cldn19, Col1a1, Col1a2, Col4a1,
Col7a1, Cox4i1, Cpt1b, Creb1, Csrp2, Ctsl, Cyp26a1, Cyp51, Dck, Dffb, Dhfr, Dlc1, Dlx3, E2f1, Egr1, Ep300, Epor, Eri1, Ets1, Etv2, F3, Fas, Fasl, Fasn, Fcgr2b,
Fdft1, Fgl2, Fst, Gdnf, Ggh, Grin2b, Gstm2, Gyg1, H19, Hba-a1, Hck, Hdac1, Hdac3, Hint1, Hoxa4, Hpn, Hras, Hsp90aa1, Hspa1b, Htr3a, Htt, Ifngr2, Il10, Il13, Il2,
Il3ra, Itgav, Jun, Jund, Kit, Lcn8, Ldlr, Lgals1, Lhcgr, Ltf, Maoa, Mapk1, Mapk14, Mapk3, Mbp, Mdh1, Mdh2, Med1, Mertk, Met, Mir1191, Mir484, Mir5126, Mir706, Mir882,
Mmp2, Mmp28, Mmp9, mmu-let-7e-3p, mmu-let-7e-5p, mmu-miR-125a-3p, mmu-miR-125a-5p, mmu-miR-126-3p, mmu-miR-126-5p, mmu-miR-132-3p, mmu-miR-132-5p, mmu-miR-151-3p, mmu-miR-151-5p, mmu-miR-17-3p, mmu-miR-17-5p, mmu-miR-18a-3p, mmu-miR-18a-5p, mmu-miR-19a-3p, mmu-miR-19a-5p, mmu-miR-19b-1-5p, mmu-miR-19b-3p, mmu-miR-206-3p, mmu-miR-206-5p, mmu-miR-20a-3p, mmu-miR-20a-5p,
mmu-miR-212-3p, mmu-miR-212-5p, mmu-miR-26b-3p, mmu-miR-26b-5p, mmu-miR-3098-3p, mmu-miR-3098-5p, mmu-miR-31-3p, mmu-miR-31-5p, mmu-miR-3101-3p, mmu-miR-3101-5p, mmu-miR-3107-3p, mmu-miR-3107-5p, mmu-miR-344d-1-5p, mmu-miR-344d-3p, mmu-miR-3471, mmu-miR-362-3p, mmu-miR-362-5p, mmu-miR-384-3p, mmu-miR-384-5p, mmu-miR-483-3p, mmu-miR-483-5p, mmu-miR-500-3p, mmu-miR-500-5p, mmu-miR-501-3p, mmu-miR-501-5p,
mmu-miR-92a-1-5p, mmu-miR-92a-3p, mmu-miR-99b-3p, mmu-miR-99b-5p, Msx1, Mt1, Mt3, Mtch1, Muc2, Myc, Myh11, Myh2, Myod1, Nanog, Ncam1, Ncoa3, Ncoa6, Nefm, Nes, Neu1, Neurl1a, Nf1, Nfya, Nfyc, Ngfr,
Nkx3-1, Nol3, Npr1, Nqo2, Nr0b1, Nup210, Oprd1, Or1x2, Pax8, Pcyt1a, Pdia4, Pdpn, Penk, Per1, Pgk1, Pkd1, Pkd2, Plat, Plau, Pmvk, Pou5f1, Ppia, Prdx3, Prf1, Prm2,
Prph, Psap, Ptger2, Pttg1, Ptx3, Rac2, Rag2, Rel, Rela, Ren1, Rgn, Rhob, Rxra, Scd2, Setdb1, Six5, Slc19a1, Slc26a2, Slc2a4, Slc6a4, Smad2, Smad3, Smad4, Smarcd3, Sox8,
Spi1, Spink1, Srebf1, Srebf2, Srf, Sstr2, St6galnac2, Stat3, Syk, Syn2, Tagln, Tal1, Tapbp, Tbl1xr1, Tbxa2r, Tead2, Tgfb3, Tgm1, Tgs1, Thy1, Tk1, Tnfrsf10b, Tnfrsf8, Tnfsf15, Trp53,
Tyms, Ucp2, Ugcg, Vdr, Vegfa, Vim, Yy1, Zbtb17, Zfp354c

Regulator: Sp1 (trans-acting transcription factor 1)
